Organism: Macaca mulatta
Source: Gene Ontology annotations
Aspect: molecular function
Evidence codes: IBA biological aspect of ancestor; IEA electronic annotation

Genes annotated directly (1):
- METTL15 (methyltransferase like 15): enables, IBA; IEA

GO term: rRNA (cytosine-N4-)-methyltransferase activity
Catalysis of the reaction: a cytidine in rRNA + S-adenosyl-L-methionine = an N(4)-methylcytidine in rRNA + H+ + S-adenosyl-L-homocysteine.
Identifier: GO:0071424
Parent terms: is a N-methyltransferase activity; is a rRNA (cytosine) methyltransferase activity
